Organism: Homo sapiens
Source: MSigDB 2026.2.Hs, GO biological process

Members (138):
ADORA2A, AP2B1, BAIAP3, BEST1, BGLAP, BRSK1, CACNA1B, CACNB4, CADPS, CADPS2, CALM3, CAMK2A, CASK, CDK5, CHRNA3, CHRNB4, CPLX1, CPLX2, CPLX3, CPLX4, CSPG5, DNAJC5, DOC2A, DOC2B, DTNBP1,
DVL1, DYSF, EFR3A, FBXL20, FBXO45, FER1L5, FMR1, GGCX, GNAO1, GPER1, GPR151, GPR158, GRM4, HCRT, HRH3, KCNMB4, KMO, LIN7A, LIN7B, LIN7C, LRRK2, MCTP1, MCTP2, MEF2C, MICU3,
MYOF, NAPA, NAPB, NLGN1, NPY, NRXN1, NRXN2, OSBPL2, OTOF, P2RX1, P2RY1, PCLO, PDZD11, PIP5K1C, PNKD, PNOC, PPFIA2, PPFIA3, PPP3CA, PREPL, PRKCB, PRKCG, PRKN, PRRT2, PTPRN2,
RAB3A, RAB3GAP1, RAB5A, RAP1A, RAP1B, RAP1BL, RIMBP2, RIMS1, RIMS2, RIMS3, RIMS4, RPH3A, RPH3AL, SEPTIN5, SLC18A3, SLC30A1, SLC32A1, SLC38A2, SLC4A8, SNAP23, SNAP25, SNAP29, SNAP47, SNAPIN, SNCA,
SNCAIP, SNPH, STX11, STX19, STX1A, STX1B, STX2, STXBP1, STXBP2, STXBP3, SV2A, SV2B, SV2C, SYN1, SYN2, SYN3, SYNGR3, SYNJ1, SYP, SYT1, SYT11, SYT12, SYT13, SYT2, SYT4,
SYT5, SYT7, SYT8, SYT9, TACR2, TSPOAP1, UNC13A, UNC13B, UNC13C, VAMP1, VAMP2, VPS18, WNT7A

Gene set: GOBP_NEUROTRANSMITTER_SECRETION
neurotransmitter secretion
Exact source: GO:0007269
